Organism: Homo sapiens
Source: Harmonizome dataset CCLE Cell Line Gene CNV Profiles
Set type: cell line
Association: gene-cell line associations by copy number variation of gene across cell lines
Measurement: copy number variation by microarray

High copy number (783):
MIR4746, PLIN5, MIR3188, JUND, SEMA6B, NCAM2, ZNF208, LINC00333, CHAF1A, ZNF136, CREB3L3, LIPI, MIR99AHG, PLIN4, MAP2K2, SIRT6, FSD1, LRG1, SLITRK1, ZNF844, SHD, LOC388813, NRIP1, CHERP, LSM4,
TMIGD2, ZNF878, ZNF433, SMIM7, MPND, KCNJ6, LINC00320, EBI3, ZNF625, HDGFL2, SAMSN1-AS1, ZNF788P, UBXN6, YJU2, ZNF625-ZNF20, CALR3, IGSF5, SAMSN1, ZNF700, SH3GL1, C19orf44, STAP2, ZNF763, SLC35E1, ZNF20,
LINC00348, ZNF442, ZNF563, ZNF44, HSPA13, ABCC13, PGPEP1, ANKRD24, ZNF257, VLDLR, PUM3, KCNV2, VLDLR-AS1, KCNJ15, DSCR10, DSCR4, DSCR8, LINC00114, ANKRD20A11P, ETS2, RBM11, B3GALT5-AS1, B3GALT5, LCA5L, BRWD1,
SH3BGR, BRWD1-AS1, GET1, HMGN1, PSMG1, DACH1, HNRNPA1L2, NWD1, SDK2, TMEM38A, SIN3B, F2RL3, LINC00381, OCEL1, USE1, SMARCA2, LINC00347, ZNF439, ZNF69, EPS15L1, MIR4500HG, RHBDD1, PALM3, DCAF15, RFX1,
PODNL1, IL27RA, RLN3, NANOS3, MIR23AHG, MIR23A, CC2D1A, MIR181D, MIR181C, MIR24-2, BRME1, MIR27A, MRI1, C19orf53, YJU2B, ZSWIM4, GDF15, LRRC25, MIR3189, ISYNA1, SSBP4, ABCC4, TTTY22, PIBF1, DIS3,
MZT1, BORA, UBAC2, UBAC2-AS1, IER2, STX10, LYL1, TRMT1, NACC1, CACNA1A, NFIX, MIR548AS, MIR4306, FKSG29, MIR623, LMO7DN, TBC1D4, CLYBL, LMO7, UCHL3, MOXD1, TMEM221, PLVAP, MRPL34, BABAM1,
GTPBP3, ANO8, MYO9B, SLC27A1, NXNL1, PGLS, ANKLE1, BST2, CASK, USHBP1, ABHD8, NR2F6, MVB12A, NIBAN3, DDA1, HAUS8, UNC13A, COLGALT1, MIR5703, AGFG1, MIR4500, SLITRK5, KLF12, TSPAN16, RAB3D,
TMEM205, CCDC159, PLPPR2, ANGPTL8, SPC24, KANK2, DOCK6, ACP5, ZNF653, ZNF627, ELOF1, ECSIT, CNN1, PRKCSH, ODAD3, ELAVL3, RGL3, EPOR, SWSAP1, MFF, ZNF823, ZNF491, ZNF441, ZNF440, TIMM29,
YIPF2, TMED1, MIR199A1, MIR4748, C19orf38, CARM1, SMARCA4, LDLR, IRS1, COL4A4, PTPRD, POTED, IRS2, ZNF833P, MYO16-AS1, MYO16, ARHGAP1, ZNF408, CKAP5, ATG13, MIR5582, SNORD67, UPF1, GDF1, CERS1,
KANK1, KLF5, NALF1, GOLGA8B, DDX49, HOMER3, COPE, SLC19A4P, CCL20, SLC19A3, DOCK9, COMMD6, PTPRN2, MIR638, QTRT1, ILF3-DT, DNM2, SLC44A2, ILF3, COL4A3, MIR3160-1, MIR3160-2, DGKZ, CHRM4, MDK,
MIR4688, CREB3L1, HARBI1, COMP, KLHL26, TMEM59L, REX1BD, CRLF1, CRTC1, FKBP8, FOXD4, ZNG1A, DOCK8-AS1, CPAMD8, SUGP2, MPV17L2, RAB3A, IFI30, PIK3R2, IQCN, INSL6, PDE4C, LOC729966, MAST3, F2,
DMRT1, DMRT2, DMRT3, GYPA, TNXB, AMBRA1, ERG, UBA52, CD274, RIC1, RLN1, INSL4, KXD1, ELL, PDCD1LG2, ZNF682, YJEFN3, TSSK6, NDUFA13, CILP2, GMIP, ATP13A1, LPAR2, PBX4, NEU4,
RFX3, RLN2, IL12RB1, SLC25A42, ARMC6, DAW1, COL18A1, KDM4C, ZNF90, TM9SF2, ZNF737, PLGRKT, LINC00663, ZNF101, OPRM1, ZNF729, TMEM161A, MEF2B, BORCS8, BORCS8-MEF2B, MAU2, JAK2, KCNN1, ARRDC2, SLC5A5,
SNORA68, RPL18A, MAP1S, FCHO1, ZNF430, ZNF714, ZNF85, ZNF626, SCAF8, MED26, TMEM242, SOD2, WTAP, GYG2P1, IYD, USP9Y, DDX3Y, TSPY1, TSPY8, GATAD2A, FAM197Y2, FAM197Y5, IPCEF1, TSPY3, TSPY4,
UTY, LINC00410, TM6SF2, HAPLN4, SUGP1, ZNF676, ANGPT2, CNKSR3, CCDC124, GTF2H5, JAK3, INSL3, B3GNT3, SERAC1, CLDN20, MIR1270, TAAR3P, TAAR1, TAAR2, ZNF506, SYNJ2-IT1, ZNF826P, DCPH1, ZBTB2, ZNF486,
ZNF431, MIR3692, TFB1M, TTTY15, TAGAP, PPP1R14C, MYCT1, VIP, SNORA20, SNORA29, TCP1, MRPL18, ZNF93, ZNF253, RSPH3, LOC100129518, ACAT2, MAGI2, ZNF429, TMSB4Y, RCL1, MIR101-2, SPATA6L, PLPP6, CDC37L1,
AK3, NLGN4Y-AS1, NLGN4Y, GPC5, ULBP3, DYNLT1, RAET1G, ULBP2, ULBP1, RAET1E-AS1, RAET1L, RAET1E, RAET1K, SLC22A2, LPAL2, SLC22A3, OSTCP1, MIR3918, PRKY, LINC02901, EPM2A, MAS1, EZR, FBXO30, FBXO5,
MTRF1L, RGS17, LOC100507557, AIRN, LOC729603, IGF2R, SLC22A1, SHPRH, RAB32, NR2C2AP, RFXANK, NCAN, L3MBTL3, MCPH1, AKAP12, TULP4, SYTL3, LOC286083, SNX9, PNLDC1, TAAR5, SYNJ2, TTTY20, AMELY, RMND1,
ZNF493, ZNF738, ZNF708, LINC00664, KATNA1, PPIL4, SUMO4, ZC3H12D, LRP11, FNDC1, NUP43, NOX3, PLG, LOC641367, ZNF43, ZNF100, ZNF14, MIR4466, TTTY16, LOC100128176, TTTY12, RBMY3AP, MIR92A1, MIR19B1, LINC00379,
MIR17HG, MIR18A, MIR19A, MIR20A, MIR17, TTTY11, UST, LRP4, LRP4-AS1, RBMY1A3P, MTHFD1L, TTTY18, TTTY19, ZNF728, ERICH1, ZNF564, GAL3ST2, TMEM244, SAMD3, TMEM200A, PCMT1, AGPAT4-IT1, AGPAT4, SYNE1, TBL1Y,
STX7, TAAR8, TAAR6, TAAR9, RPS12, SNORD100, SNORD101, SLC18B1, SNORA33, VNN3P, VNN2, VNN1, SMLR1, EPB41L2, DNAAF8, SEPTIN12, ZNF500, ZNF709, ZNF799, TAB2, ARID1B, MIR596, ARHGAP18, LINC00965, THEMIS,
CCDC170, ADAT2, LINC01013, KBTBD11, TIAM2, ARG1, NHSL1-AS1, LOC100507462, CCDC28A, REPS1, ABRACL, MIR3145, HEBP2, NHSL1, HECA, CITED2, LOC645434, LOC100132735, CLN8, CCN2, MED23, CTAGE9, OR2A4, ENPP3, GINM1,
GRM1, MAP3K4, PBOV1, ARFGEF3, LOC153910, HIVEP2, PCDH11Y, SLC35D3, NHEG1, IL20RA, ZNF443, KATNBL1P6, ADGB, LAMA2, TXLNB, LOC285740, PEX3, FUCA2, TBPL1, PTPRK, STX11, TMEM181, ANKS3, STXBP5, ECT2L,
SF3B5, LINC00326, TCF21, LINC01312, HYMAI, LTV1, PLAGL1, ENPP1, ZC2HC1B, FOLH1, ZNF791, ARFGAP2, PACSIN3, VTA1, NMBR, ADGRG6, LATS1, SETD4, CBR1, OLIG3, TGIF2LY, IL22RA2, LINC01277, IFNGR1, ZNF98,
GOLGA2P9, SAMD5, ZNF99, ZNF724, STXBP5-AS1, SLC2A12, LINC01010, SASH1, ZNF726, DNASE2, OR4S1, MIR3668, PHACTR2, SNORD41, TRIM64C, FBXW9, DHPS, WDR83, WDR83OS, MAN2B1, TNPO2, TRIR, GET3, SPI1, SLC39A13,
PSMC3, CELF1, RAPSN, MYBPC3, MADD, MTCH2, ACP2, DDB2, NR1H3, CSTPP1, PERP, LOC100130476, TNFAIP3, CBR3, BCLAF1, MTFR2, PDE7B, ZNF492, MIR4465, ZNF91, MIR3662, ALDH8A1, AGBL2, FNBP4, MAP7,
SIM2, CHAF1B, HMGA1P7, OR4C3, MORC3, SGK1, RAD23A, GADD45GIP1, SYCE2, KLF1, GCDH, FARSA, CALR, RTBDN, MAST1, DLGAP2, ZNF675, ZNF681, HOOK2, BEST2, NDUFS3, KBTBD4, PTPMT1, C1QTNF4, FAM180B,
CLDN14, CBR3-AS1, DAND5, SRY, XGY2, ZFY, RPS4Y1, OR4B1, OR4X2, OR4X1, LINC00278, UTRN, HLCS, NUP160, JUNB, PRDX2, RNASEH2A, MAP3K5, TRIM49B, TRIM51G, RPSA2, HAVCR1P1, DOP1B, OR4C45, ZNF254,
PEX7, OR4A47, DOCK8, XKR6, GOLGA8A, LOC440040, FAM66B, RORA, EYA4, RBFOX1, LOC100133286, PTPRJ, MIR4540, MIR4475, EBLN3P, AHI1-DT, ARHGEF10, ESR1, TM4SF20, DIAPH3-AS1, DIAPH3-AS2, DIAPH3, GPC6, TDRD3, MIR3169,
ZCCHC7, PRKN, AHI1, NR3C2, KCNIP4, MYB, MELK, CLTA, OR2S2, CCIN, RECK, PLEKHG1, GNE, HINT2, SPAG8, FAM221B, TMEM8B, HRCT1, SPAAR, OR13J1, MSMP, MIR1233-2, MIR1233-1, GLIPR2, CIMIP2B,
RUSC2, ATP8B5P, RNF38, TSPY2, LINC00923, CREB3, TLN1, TPM2, CA9, RGP1, GBA2, NPR2, CD72, MIR4667, TESK1, VCP, FANCG, PIGO, ATOSB, STOML2, RHD, SIT1, SPATA31F2P, DNAJB5, PHF24,
SPATA31G1, UNC13B, ARRDC4, CCDC107, RMRP, ARHGEF39, PAX5, MIR3156-3

Low copy number (2087):
SYCE1, CASP10, PAX6-AS1, FOCAD, MIR639, DNAJB1, GIPC1, PTGER1, ADGRL1, OR7A5, OR7A17, OR7A10, OR7C1, LOC100507373, ASF1B, SAMD1, PRKACA, LOC113230, CYP4F3, ZNF333, CYP4F22, TEKTL1, OR7C2, SLC1A6, NOTCH3,
WIZ, MIR1470, RASAL3, PGLYRP2, CASP14, OR10H4, OR10H5, KDM5D, CYP4F24P, OR10H3, OR10H1, ADGRE5, DDX39A, UCA1, FAM32A, LINC00905, RAB8A, CIB3, HSH2D, TPM4, NDUFB7, CLEC17A, PMP22, KLF2, RPS4Y2,
MCF2L, SCTR, INPP5A, ARRDC3-AS1, ARRDC3, TRPV1, GCG, LINC00661, FAP, GCA, DPP4, EPHX3, BRD4, CYP4F8, PKN1, HACL2, SYDE1, OR1I1, OR10H2, TRPM3, SLC7A5P2, SMG1P3, LOC100190986, NPIPB3, ADGRE3,
AP1M1, EFEMP1, RCVRN, CARMN, TANC1, IFIH1, PSMD14, PIK3R3, MIR31HG, TECR, MIR4785, BCOR, CYP4X1, WDSUB1, SLC4A10, ADGRE2, LOC100507205, GABRA6, SLC16A9, PDXDC1, DGAT2L6, TVP23C-CDRT4, DDX11L10, MARCHF7, TBC1D3B,
CD302, OTOAP1, TBR1, FOXN1, SPAG5-AS1, SPAG5, RSKR, PIGS, UNC119, ALDOC, SLC13A2, SEC14L1P1, C11orf96, HSD17B12, ACCS, ADAMTS10, ZNF414, PRAM1, NOMO1, PPY2P, PYY2, NOS2, LYRM9, MIR3654, PTPN18,
IMP4, VMA22, LGALS9, PPP3R2, RNF20, MIR129-2, HNRNPKP3, MIR670, API5, MED15P9, CCDC74B, GABRB2, NUDCD2, CCNG1, SMPD4, ACVR1, ERMN, NR4A2, GPD2, BTNL9, NPIPA1, LOC389033, CBY3, SPATA31J1, MBD3L1,
MUC16, OR2Z1, ACTL9, OR7G3, OR7G1, ZNF558, OR1M1, OR7G2, KCNH7, EXT2, NEUROD2, TCAP, PNMT, STARD3, PPP1R1B, PGAP3, AKAP8, MIEN1, MIR4728, TRAF4, SNORD4B, NEK8, TLCD1, SNORD42A, ACCSL,
MARCHF2, RPS28, RAB11B, NDUFA7, MIR4999, ANGPTL4, RAB11B-AS1, SEBOX, MIR4723, SLC46A1, VTN, VMA12, HNRNPM, SARM1, FBXL12, CDK12, ZNF846, OR7E24, ZNF699, ZNF559, ZNF177, ZNF559-ZNF177, OR7D4, TNFAIP1, TMEM97,
IFT20, ZNF812P, ZNF561, ZNF561-AS1, ZNF562, ZNF266, OR7D2, UBL5, ZNF426, PIN1, KRT18P55, CD320, NLK, CERS4, MIR103A1, RARS1, MIR103B1, FBLL1, PANK3, POLDIP2, RAG1, RAG2, TRAF6, LOC440910, POTEE,
CCDC74A, GPR148, RAB6D, LINC01120, LINC03124, FAR2P2, TUBA3D, LOC401010, PGAP4, UPP2, TTC17, FAM168B, PLEKHB2, ARHGEF4, AMER3, POTEF, TMEFF1, CAVIN4, MSANTD3-TMEFF1, ACTR3, LOC100499194, HMMR, DDX18, INSIG2, CYTIP,
ACVR1C, CLEC4G, MAT2B, CD209, CLEC4GP1, DPP10-AS1, SPDL1, LOC100506388, MAPK9, TBC1D9B, SCGB3A1, LTC4S, MIR1229, MGAT4B, MAML1, CANX, CNOT6, MIR340, KANK3, MIR4638, MIR3973, FJX1, ITGB6, EN1, ALX4,
RAB6C, TRIM41, TMEM37, DBI, MIR4522, WSB1, RUFY1, CPNE4, GABRA1, TRERF1, AMMECR1L, SAP130, LIMS2, GPR17, MYO7B, POLR2D, IWS1, SFT2D3, PROC, MIR4783, MAP3K2, CYP27C1, BLTP2, ZPBP2, GSDMB,
SDF2, SNORD4A, SNORD42B, RPL23A, PROCA1, SUPT6H, RAB34, AKAP8L, MED1, STAC2, CACNB1, RPL19, ARL5C, GRB7, MIR4732, ERAL1, MIR451B, MIR451A, MIR144, ALKBH3-AS1, ALKBH3, MIR3679, MYO1F, ZNF121, GABRG2,
ZNF560, FREY1, MAPK8IP1, ZNF749, ZNF17, VN1R1, CFAP221, TMEM177, TSN, PEX16, LARGE2, PTPN4, TFCP2L1, TMEM185B, C1QL2, MIR218-2, MIR4634, DRD1, SFXN1, FBXO47, LRRC37A11P, SPMAP1, MIR4727, SNORA21, CWC25,
PIP4K2B, PSMB3, LOC100128573, CSTF3-DT, CSTF3, MIR4784, MZT2A, MIR2278, C11orf91, FBXO3, MIR3074, MIR24-1, MIR27B, MIR23B, ACMSD, CCNT2, CCNT2-AS1, MAP3K19, BAAT, ZNF189, MRPL50, ALDOB, GRIN3A, NIFK, RNU4ATAC,
HNRNPH1, NHP2, RMND5B, GMCL2, N4BP3, FAM153CP, PROP1, CCDC93, STX17-AS1, MSANTD3, CD82, CDHR2, GPRIN1, RNF44, SNCB, MIR4281, LOC100507387, ARL10, KIAA1191, HIGD2A, NOP16, LINC01191, PAX6, ARL14EP, FSHB,
LY75, GALNT5, LY75-CD302, CLEC4M, FCER2, RETN, PCP2, PET100, STXBP2, TRAPPC5, MCEMP1, XAB2, CCDC180, GPR179, MRPL45, LOC653486, MIR4726, MIR4734, PCGF2, MLLT6, SLC35D2, CISD3, MRNIP, SQSTM1, FLT4,
RBMS1, MSX2, RNF130, OR2V1, TRIM52, XPA, NCBP1, ANP32B, HEMGN, TRMO, ZNF454, ZNF879, ZNF354C, CCDC148-AS1, RAB6C-AS1, FOXE1, C2orf76, SYT13, TP53I11, CPEB4, DBN1, PFN3, F12, PRR7, FAM193B,
TMED9, B4GALT7, PDLIM7, DDX41, DOK3, MIR1343, ELF5, CAT, ERCC3, UGGT1, WDR33, GRK6, PRR7-AS1, SLC35C1, CRY2, ORMDL3, IKZF3, PLXDC1, CYP4F11, FBXL20, PHF12, DHRS13, FLOT2, ARL6IP6, LOC100144595,
LRRC3C, GSDMA, PSMD3, CSF3, OLFM2, ZNF772, ZNF304, TRAPPC2B, ZNF547, ZNF543, ZNF548, INHBB, LINC01101, EPB41L5, ZNF416, ZIK1, ZNF134, ZNF530, EIF3M, ZNF550, ZNF549, ZNF586, FKBP1AP1, ZNF776, OR2Y1,
RCN1, TEX10, LASP1NB, LOC100131347, ZNF256, RPL23, CAMSAP3, HS6ST1, SAXO5, ZNF358, DEPDC7, HIPK3, LINC00294, MBD3L2, MBD3L3, MBD3L4, MBD3L5, CDRT15P3, ZNF557, NKX2-5, CREBRF, SNORA74B, FANCC, RAB3GAP1, LOC100507600,
CXCR4, DARS1, EVI5L, FLJ22184, LYPLA2P2, CYP4F2, BOD1, TRIM14, NANS, GJD3, IGFBP4, ZNF782, LOC100132781, ZNF510, TRIM44, TBC1D3P5, LOC441455, HABP4, PRXL2C, ZNF367, LINC00847, HEIH, MGAT1, ZFP62, FAF2,
CLTB, SIMC1, TRIM7, PCNX2, ARL15, YY1P2, MALT1, IMMP1L, KCNA4, WWC1, TANK, CTSV, GAS2L1P2, LOC158434, SUGT1P4-STRA6LP-CCDC180, LOC100499484, EPOP, LINC02716, LOC100507384, SOCS7, HSD17B3, FBP1, FBP2, MIRLET7F1, MIRLET7A1,
MIRLET7D, TDRD7, TMOD1, SLC71A2, LINC02603, NUTM2F, AACSP1, MIR4291, BARX1, PTPDC1, MIR128-1, LOC221122, NAT10, CAPRIN1, LMO2, NSG2, C5orf47, SLC34A1, FGFR4, CTXN1, TIMM44, ELAVL1, FAM222B, NR1D1, ATP6V0E1,
RARA, CDC6, MYO18A, PIPOX, CRYBA1, NINJ1, FAM120AOS, MIR4773-2, MIR4773-1, NMI, RIF1, RPRM, TNFAIP6, STAM2, ARL5A, RBM43, CCDC73, PRRG4, TP53I13, GIT1, ABHD15, CORO6, RALB, EIF4E1B, ZNF211,
ZSCAN4, ZNF773, ZNF671, FLJ16171, ARHGEF18, CPLX2, NXPH2, PEX11G, FLJ25758, MCOLN1, SLC35E2B, KIAA1549L, MMP23B, CCL25, BNIP1, LOC100128361, ANKRD19P, BICD2, SNORA84, MIR3651, MCM6, LCT, LINC00475, NOL8, FGD3,
STX17, OGN, CLASP1, IFTAP, ALG2, SEC61B, DCDC1, STC2, LOC285593, TNS4, ALKBH7, CLPP, PSPN, ACSBG2, NR4A3, CDC14B, HNRNPAB, PHYKPL, ACER1, GALNT12, ANKS6, SPOPL, LOC643201, MLLT1, CLEC18C,
KIF5C, CD44, LINC00092, FFAR3, MIR585, TOP2A, GFPT2, OR2V2, PLA2R1, LOC100132077, CLK4, ZNF354A, TSTD2, ZNF354B, ZFP2, TUSC1, ZNF169, TBC1D2, BAZ2B, RGS14, LOC202181, MXD3, PRELID1, RAB24, LMAN2,
ZNF346, APIP, SNAPC2, TGFBR3L, LRRC8E, COMMD9, THRA, RAPGEFL1, MMADHC, WIPF2, NQO1, NOB1, ZNF587, MIR1538, SEZ6, OMD, FAM120A2P, QSER1, MIR423, MIR3184, NSRP1, SLC6A4, BLMH, ANKRD13B, HLA-DRB1,
GOSR1, ZNF154, ZNF551, MARCO, ZNF552, ZSCAN1, C19orf18, LOC100128398, ERP44, INSR, ZNF418, POU6F2-AS1, TCP11L1, GTF2F1, CFAP144P1, MIR3940, KHSRP, SH2D3A, GPR108, TRIP10, LOC100128076, IPPK, UBXN4, SUSD3, ASPN,
UIMC1, NDUFA11, NRTN, VMAC, CAPS, PRR22, CATSPERD, MICOS13, RPL36, HSD11B1L, LONP1, SLC71A3P, TGFBR1, RND3, DDX19B, CCDC148, HK3, PKP4, EPC2, LOC158435, ZBTB3, MMP23A, CHST1, SDK1, ZNRF4,
GRM6, SAFB2, CDC14C, PRDM11, ADAMTS2, VPS4A, TMED6, NIP7, COG8, PDF, TERF2, TSPAN17, CNIH3, THOC3, EHF, MED24, MSL1, CASC3, PAMR1, ZNF587B, NFAT5, NUFIP2, TBC1D29P, FAM120A, WNK2,
PSMA2, C7orf25, MRPL32, PHF2, TMIGD1, BLVRA, MIR3943, LOC100506895, MRPS24, CPD, PHF21A, TMED4, DDX56, AEBP1, MIR4649, POLM, MYL7, DBNL, YKT6, PGAM2, POLD2, GCK, OGDH, POLR2J4, UBE2D4,
LINC00957, DUSP14, ZNF606, H2AZ2, MIR4657, PPIA, C17orf78, LASP1, ZNF814, ZNF417, SPDYE1, RASA4CP, RALA, YAE1, LOC646999, CAMK2B, NUDCD3, INHBA, URGCP-MRPS24, URGCP, TNFSF14, TUBB4A, DENND1C, CRB3, ADGRE4P,
LINC00265, SLC25A23, SLC25A41, HNMT, VPS41, FBN3, C3, VAV1, PLPPR1, ZNF484, EXOSC6, SMG1P7, LOC100128568, RANBP3, EDC4, NRN1L, DUS3L, RFX2, FAT2, SLC12A4, DPEP3, CTRL, PSMB10, LCAT, LOC100506083,
DDX19A, FCSK, ST3GAL2, MIR548D2, MIR548AA2, SNORD111, SNORD111B, COG4, SF3B3, GYPC, AOPEP, ZNF329, MPPED2, MIR140, INVS, ZNF135, ZSCAN18, LOC440434, SRCIN1, LYPD1, HNF1B, DDX52, GADD45G, ENKD1, C16orf86,
GRIA3, THAP11, NUTF2, HSF4, MATCAP1, NOL3, FBXL8, EXOC3L1, FBXL9P, TMEM208, ELMO3, E2F4, MIR328, FHOD1, SLC9A5, PLEKHG4, TPPP3, STEAP3, UNC5A, PABPC1P2, LOC286238, MIR4289, FAR2P1, S1PR3, LOC100130673,
LSM5, TINCR, PDHX, MAP2K7, UPP1, C7orf57, LHX1, SUN3, HUS1, PKD1L1-AS1, FUT2BP, KCTD19, LRRC36, TERB1, DYNC1LI2, NAE1, CIAO2B, CA7, CES4A, PDP2, CDH16, RRAD, LYPD6, RP9P, ZNF317,
CYB5B, SH3GL1P2, PRPF40A, MIR4523, ZNF419, CTF1, FBXL19-AS1, BCL7C, MIR762, HSD3B7, STX1B, MIR4519, ORAI3, FBXL19, SETD1A, STX4, NPC1L1, EFCAB5, RP9, MIR1972-2, MIR1972-1, NACAD, ZMIZ2, MYO1G, PURB,
SNORA9, SNHG15, RAMP3, IGFBP3, IGFBP1, ADCY1, RNY5, SEPTIN7P2, SNORA5A, SNORA5C, SNORA5B, MPLKIP, CD70, TNFSF9, DMRTA1, NFATC3, ESRP2, NFIL3, PNPLA6, POM121L12, LOC100129316, MIR550A2, MIR550B2, LINC00997, ZNRF2P1,
ZRANB3, SPTLC1, MIR4670, NT5C3A, NIFK-AS1, MIR4290, AOAH-IT1, STARD3NL, SFRP4, EPDR1, MIR1200, GPR141, AARS1, LINC00525, LINC02902, NFE2L3, HNRNPA2B1, CBX3, TSPAN18, HSD11B2, AGRP, ZDHHC1, EEPD1, LOC401324, CKS2,
MIR3153, KBTBD2, PSKH1, SLC38A7, PLA2G15, DPEP2, RPS2P32, MALSU1, CACTIN-AS1, TBXA2R, GIPC3, SPATA31C2, CDK20, SLC1A2, GOT2, MIR637, DAPK3, CORO2A, YWHAEP7, DPP9, DPP9-AS1, TIPE1, MYDGF, ARHGAP23, SNORD93,
GPNMB, TOMM7, IL6, NUP42, CD59, KLHL36, SYNRG, ACD, PARD6A, CHTF8, INHBA-AS1, HAS3, GFOD2, CENPT, WT1, DAPL1, ERVFRD-1, SMIM13, RIPOR1, LOC100130357, NOL7, RANBP9, SIRT5, TBC1D7, TRADD,
B3GNT9, TJP3, APBA3, MATK, MRPL54, RAX2, NMRK2, CACTIN, COA1, IL34, PIP5K1C, TMEM98, RNF182, LOC100506178, SNORD96A, CTSLP8, SNTB2, SPATA31E1, LOC392364, DOHH, MFSD12, TEKTIP1, HMG20B, MIR2909, CES3,
CDH5, LINC00920, BEAN1, PHAF1, CBFB, FASTKD4, ARGFXP2, LINC01501, RHOT1, FMNL2, CLUHP3, CRLF3, KSR1, ZNF646, ZNF668, FKBP9, ERCC6L2-AS1, CCM2, MIR632, C17orf75, WFDC1, ROR2, AUH, DPY19L1P1, MIR3910-1,
MIR3910-2, LOC100507346, SNX10, ECM2, MIR148A, HERPUD2, LOC286370, FUT6, MATCAP2, AOAH, NME8, CLEC18A, GNA15, S1PR4, NCLN, ATP6V0D1, TBX20, SNORA50A, SNORA46, SECISBP2, FRG2B, RASGEF1C, SETD6, NDRG4, GINS3,
TLE6, SLC7A6, TRIL, DDX28, SKAP2, HOXA10, HOXA7, HOXA6, HOXA5, HOXA4, HOXA3, HOXA2, HOXA1, HOXA9, HOTAIRM1, HOXA10-HOXA9, HOXA-AS3, MIR196B, HOXA10-AS, LINC02860, ZNRF2, DKFZP586I1420, MIR550A1, MIR550B1, GGCT,
PRR15, CRHR2, GARS1, LOC401320, COL25A1, CLK2P1, CCDC126, FAM221A, KIAA0087, LOC642366, ISL1, DPY19L1, RBM24, INMT, ERCC6L2, AQP1, HYCC1, CARMIL2, UTP4, TSNAXIP1, RANBP10, POLR3K, SNRNP25, ELOVL2, TMEM14B,
MAK, TMEM170B, ATCAY, MTSS2, CCL2, CCL11, CCL8, NXNL2, AVL9, CTSL, TK2, SAFB, CD83, MCUR1, TNS3, HSDL1, DNAAF1, SMIM24, ABTB2, PLEKHJ1, MIR1227, AMH, MIR4321, FZR1, AATF,
CMTM2, CMTM3, CKLF, CMTM1, CMTM4, CKLF-CMTM1, CIBAR2, ZDHHC7, ACVR2A, KCNJ3, SLFN14, PEX12, SNORD7, ZFR2, AHSP, YBX3P1, ZNF843, COX6A2, PYDC1, CTSL3P, LRRC37BP1, PRSS53, VKORC1, MIR5093, GINS2,
NLE1, RAD51D, FNDC8, SLC35G3, UNC45B, TLE5, PSMD11, CDK5R1, ZNF207, SLFN12L, ORC4, CHST4, ZNF19, ZNF23, DDC-AS1, ANLN, FUT3, FUT5, MIR550A3, FKBP14, MTURN, NPVF, CELF5, PRSS54, CYCS,
GSDME, SLC7A6OS, ZNF556, ZNF554, ZNF555, ZNF57, ZNF77, SMPD3, LOC100506497, DUS2, COQ9, POLR2C, CCDC102A, DOK4, ADGRG1, ADGRG5, CCL17, CIAPIN1, DHRS11, MRM1, PIGW, GGNBP2, TRA2A, STK31, ZNHIT3,
PALS2, CCL16, CCL23, CCL15, CCL18, CCL3, ZBTB7A, GADD45B, LMNB2, TIMM13, SPPL2B, LSM7, CENPP, NOD1, NEUROD6, SGTA, SLC39A3, DIRAS1, SNORD37, EEF2, INMT-MINDY4, MINDY4, ELP4, MEAK7, COTL1,
OAZ1, JSRP1, PEAK3, LINGO3, TANGO6, UNQ6494, LINC01239, WT1-AS, TMEM14C, CTCF, GFOD1, CCL7, AA06, SPACA3, ITPRID1, THOP1, HNRNPK, QNG1, MIR7-1, SLC28A3, IGF2BP3, CES2, PPP1R17, KATNB1, SF3A2,
NSD1, SCARNA27, EEF1E1, BLOC1S5, EEF1E1-BLOC1S5, PIP5K1P1, LOC400548, DIRAS2, CACNB4, ARMC5, ITGAD, ITGAX, TGFB1I1, SLC5A2, ZNF629, PYCARD, TRIM72, GHRHR, BCKDK, KCNG4, LINC00311, LOC727710, TAOK1, CMTR2, DOT1L,
AP2B1, ZNF830, LIG3, CCT6B, RFFL, RAD51L3-RFFL, MIR4639, MYLIP, TMEM132E-DT, TMEM196, POLR1F, MIR3146, LOC441454, LYZL6, CCL5, HEATR9, MYO1D, DPY19L2P3, ZNRF2P2, USB1, ZNF319, MMP15, CFAP263, PLEKHA8, CSNK2A2,
CFAP20, WIPF3, VWC2, ADGRG3, PDXDC2P-NPIPB14P, SHC3, FERD3L, TWIST1, APOOP5, PARP8, CX3CL1, VAC14-AS1, RPL23P8, NPY, LOC441204, ERCC4, WWP2, PELO, CCL14, CCL15-CCL14, PIAS4, SP4, DPY19L2P1, AASDHPPT, TMPRSS9,
SNORD95, NRN1, EDN1, KLHL7, FIGNL1, KLHL7-DT, SLC35B3, HULC, TFAP2A, MIR5689, TFAP2A-AS1, LINC00518, PAK1IP1, FUT2, ZFP90, SEMA4D, ISCA1, SPIN1, NPS, RMI1, GKAP1, MBTPS1, CLRN3, DRC7, RHBDL3,
PKD1L1, PRR5L, SH3GL1P1, LRRC37B, SUZ12, TXNDC5, SSH2, TUT7, CRISPLD2, KIAA0513, FUS, TAF15, MMP28, PGBDF, RASL10B, GAS2L2, ITGAM, RUSF1, LOC730183, SNORA30, FBRS, SRCAP, LOC100862671, PRSS8, PRSS36,
KAT8, SLFN5, SPATA31D5P, SPATA31D4, GMPR, TMEM132E, MIR193B, MIR365A, BFAR, KYNU, MOSMO, VWA3A, UQCRC2, OSBPL3, ZNF764, DCTPP1, ZNF771, RDM1, ZNF267, OCM, MIR4297, CTAGE7P, GLRX3, SNRNP48, SCRN1,
LINC01002, UBQLN1, IDNK, JAZF1-AS1, CCL4, CDH11, RRN3P1, EVX1, HOXA13, HOXA11, HOXA11-AS, HOTTIP, CNOT1, SP8, FAM217A, FAM50B, IZUMO4, FST, PRPS1L1, NDUFS4, BMP6, ITGA2, ADCYAP1R1, BMPER, KBTBD3,
SSR1, RACK1, GAS1, LOC100506834, MIR3691, PPP1R3G, RIOK1, CAGE1, RREB1, GSE1, TLE1, MPG, TFDP1, GCM2, NAA35, KIF27, CDK13, FOXI2, CCL13, CCL1, SLFN11, LOC286359, R3HDM1, HRH2, LDLRAD3,
AP3D1, SPATA31D3, SPATA31D1, KRABD5, PHKG2, RNF40, CFAP119, TEFM, MRTFB, MTAP, MKI67, PDZD9, SEPHS2, MIR4518, ZNF747, ZNF785, ZNF688, ZNF689, TBC1D10B, SEPTIN1, MYL11, ZNF48, TAX1BP1, GABBR2, EBF3,
C10orf143, MZT2B, CPVL, RNF216-IT1, LOC613037, SEPTIN7, GDPD3, MAPK3, PRMT7, ECI2, PRP4K, CNN2, COXFA4, MOB3A, ZEB2-AS1, VAC14, DPRXP4, NPRL3, ADAP2, ADAT3, SCAMP4, TUBB2B, LINC01011, NQO2, HTATSF1P2,
TUBB2A, LOC100507194, CDK11A, CDK11B, CYP4F30P, LOC494127, LINC02872, MACC1-AS1, SPMIP7, MACC1, ADTRP, DSP, RPP40, BPHL, RIPK1, USP10, CDH3, ZPBP, CT45A1, PLA2G10, RHBDF1, CAP2, GOLM1, INTS15, ZNF853,
ZDHHC4, ZNG1F, FOXD4L6, R3HDM4, GAMT, SPMIP8, UTP6, COPRS, HIVEP1, DTNBP1, GLI2, MIR4733, PRR14, KAZN, RPS15, CALY, MIR3944, FUOM, ZNF511, SPRN, PRAP1, ECHS1, TUBGCP2, PCSK4, REEP6,
ADAMTSL5, C19orf25, DAZAP1, APC2, MISP, PALM, MIR4745, LY86, MIR663B, IARS1, MBD3, MEX3D, SLFN12, AZU1, PTBP1, MIR3187, PLPPR3, ATAD5, LINC01164, BNIP3, PPP2R2D, CDH8, CD2BP2, ZNF768, ITGAL,
FSCN1, ACTB, MIR589, FBXL18, PER3P1, RASEF, CNGB1, TMEM106B, CFD, ELANE, PRTN3, MED16, EFNA2, CORO1A, FAM174C, YPEL3, MIR378C, ARHGAP45, ABCA7, TLCD3B, FIMP1, ALDOA, TBX6, PPP4C, TEX56P,
GRIN3B, TMEM259, ITGB8, CARD19, WDR18, MKNK2, CSNK1G2-AS1, BTBD2, ZEB2, RNF135, RAC1, KDELR2, FAM220A, GRID2IP, PMS2CL, SERPINB9, MIR4645, SERPINB6, SERPINB9P1, CTAGE6, HIBADH, HLA-DRB5, C1GALT1, SLC35E2A, CFC1,
CD19, NFATC2IP, MIR4517, RABEP2, SPNS1, TLE2, LAT, IGSF6, SH2B1, LOC100289092, ATP2A1, PWWP2B, LINC02870, USP42, AIMP2, CDH1, AGR3, AGR2, CDYL, GYG2, AHR, LOC389765, ANKMY2, LINC01168, SOSTDC1,
PTPRE, NFIC, NDUFS7, MUM1, DDC, RPA3, RPH3AL, LRRC27, ADAM8, PLK5, RNF216, SCART1, UQCR11, COL22A1, CDR2, SLFN13, PARN, GNA11, NKX6-2, POLRMT, HCN2, RNF126, FGF22, BSG, EEF2K,
WIPI2, LINC00922, VWDE, ATP5F1D, MIDN, ADGRE1, RBAKDN, RBAK, RBAK-RBAKDN, RNF216P1, MEOX2, CIRBP-AS1, C16orf54, KIF22, MAZ, PRRT2, ZG16, CDIPTOSP, CDIPT, PAGR1, MVP, SEZ6L2, ASPHD1, KCTD13, TMEM219,
MIR548W, LOC100506207, ATXN2L, TUFM, MIR4721, CSNK1G2, SLC29A4, DOC2B, POLR2E, ABHD17A, ZNF12, KLF16, EIF2AK1, ST8SIA1, RRN3P2, LOC440173, C6orf52, SYCP2L, TLE4, ADGRA1, PTCH1, ARL4A, POLR3E, TADA2A, SMG1P5,
GZMM, CDC34, TPGS1, CIMAP1D, MADCAM1, COBL, PMS2, OR4F17, DAGLB, MIR193A, MIR4725, MIR365B, LOC100131257, RRN3P3, KISS1R, CIRBP, GPX4, SPMIP4, HIRIP3, ELOVL2-AS1, TMEM163, TEX41, CYTH3, QPRT, SPN,
RAPGEF5, METTL9, C9orf153, LRRC72, HECW1, MIOS, PXDC1, SLC38A8, DPYSL4, TAF1C, SCIN, NTRK2, SUZ12P1, PRSS57, SERPINB1, ANKRD30BL, C2CD4C, RFK, RPSAP9, MIR548AU, VENTX, MIR202, KNDC1, UTF1, GRB10,
CALB2, GCNT2, LOC100288123, MIR1909, REXO1, C16orf82, CBARP, IL27, CLN3, APOBR, AP5Z1, MIR4656, NUPR1, RADIL, PAPOLB, CEP78, VPS13A-AS1, IL21R-AS1, FLJ21408, ARID3A, NPIPB5, SMG1P1, SLC7A5P1, PSAT1, FOXB2,
PCA3, GLCCI1, SNX13, CT45A2, CT45A3, TNRC18, NEDD9, ABCC6P2, AGTPBP1, SBK1, LOC554206, LY86-AS1, LYRM4, PAOX, MIR4724, D21S2088E, WRNIP1, FSTL3, LOC150776, LINC01600, SGF29, SULT1A2, MMD2, NPSR1, MTRNR2L1,
COG7, LYPD6B, ITGA1, C9orf40, CARNMT1, QTMAN, ELAVL2, ACOD1, MYCBP2-AS1, TSPAN13, KIFC3, LCMT1-AS2, ZKSCAN2, FOXC1, IKZF1, CFAP95-DT, PTAR1, F13A1, RBBP6, TRPM6, ARHGAP15, STK17A, TCF3, MAMDC2-AS1, MIR3180-4,
PLPP2, EMB, FBXL3, BTF3P11, XPO6, ZFAND5, ALDH1A1, FLJ20518, LINC00317, FOXK1, KDM8, DOC2A, INO80E, VPS13A, NSMCE1, SCNN1G, EARS2, GGA2, CYP4F12, FAM27E5, ICA1, HS3ST2, FGF13, AQP8, LCMT1,
STEAP1B, TNRC6A, SLC5A11, PHACTR1, CHP2, TUBA3E, TGFBR3, SMC5-DT, LINC00460, DPP10, CACNG3, CRPPA-AS1, RORB, RRN3, PHF14, SPMAP2, MIR204, MIR3665, CLN5, KCTD12, GDA, PDILT, GTF3C1, IL21R, ANKS4B,
ABCA15P, CRYM, LYRM1, UBFD1, ZP2, LDAF1, AMPH, MPV17L, FLJ36000, TMC7, ITPRIPL2, COQ7, MIR484, NMRK1, LINC00308, DNAH11, ATP2C2, MGMT, CCP110, GDE1, VPS35L, CLEC19A, TMC5, JAKMIP3, ZNF890P,
STK32C, ARGLU1-DT, FAM153B, KLF9, SMC5, BZW2, RAB11FIP4, UMOD, PRSS3P2, SLAIN1, ARL6IP1, SMG1, FOXQ1, FOXF2, JAZF1, HUS1B, SCEL, C9orf57, MIR4648, LFNG, BRAT1, AMZ1, TAOK2, IRF4, DCUN1D3,
LOC81691, SCNN1B, ACSM3, THUMPD1, ERI2, NDUFAB1, DNAH3, SYT17, MARF1, ONECUT3, GNAQ, MIR3680-1, MIR3680-2, COL28A1, ARHGAP17, KNOP1, COL15A1, GPR12, ZNF815P, CFAP95, LINC00443, NEB, EFNB2, ARGLU1, OMG,
EVI2B, EVI2A, ING1, CEMIP2, GP2, MIER2, IQSEC3, N4BP2L1, RPS15A, ERN2, CHST12, TTYH3

Set: F36P
A immortal human bone marrow-derived cell line cell that has the characteristics: GM-CSF- or IL-3-dependent cell line. Differentiate to erythoid cells with erythropoietin. (Cell Line Ontology, CLO_0051549)
